Organism: Mus musculus
Source: RegNetwork

Targets (270):
Mecp2, Lonrf1, Phf6, Matr3, Ash1l, Fam184a, Foxo6, Gli3, Kcna4, Phip, Unc5a, Klf6, Elovl4, Tiam1, Qki, E2f1, Mef2c, Trp53bp1, Trim44, Pcdha9, Mfsd2a, Mfhas1, Mettl9, Fhip2a, Hipk1,
Pcdha11, Peak1, Lasp1, Sox6, Rad54l2, Rlim, AI836003, Rhob, Psip1, Map3k8, Ric8b, Asxl1, Hs2st1, Fxr2, Tardbp, Son, Aff3, Slco5a1, Kit, Mest, Ptprj, Pafah1b1, Mapre1, Fzd5, Cldn25,
Pwwp2a, Ankrd17, Cep350, Smg1, Ubr5, Aftph, Dsel, Zdhhc7, Pcdh10, Acvr1, Pde4dip, H1f0, Lbh, Zfp236, Zdhhc5, Rnf11, Rap2a, Rnf220, Ankib1, Kpna6, Mylk, Slf2, Rbpj, Kpnb1, Pde10a,
Phf21a, Btla, Grb2, Sema6b, Tmem8b, Hnrnpa2b1, Kdm5c, Thap11, Rab6b, Pcdhac1, Ubap2l, Zc3h7b, Hoxa3, Fzd4, Prrg3, Sp4, Snrk, Tnrc6b, Rab2a, Slc6a6, Pcdha12, Fezf1, Sertad2, Pex5, Cxxc4,
Rnf38, Ube2z, Rnf152, Nfib, Dcun1d3, Kcnc4, Spag7, Cemip2, Sort1, Tent4b, Vti1a, Ubr3, Pappa, Tmod2, Pcsk2, Pde3a, Odz2, Kansl1l, Pten, Syt1, Agap3, Cacna2d2, Tmed10, Mat2b, Kcmf1,
Elavl4, Bmpr1b, Wwp2, Fgf14, Zbtb5, Lats2, Creb1, Shb, Trip12, Daam1, Rnf19b, Atad1, Nrf1, Celf2, Cnr1, Maml2, Cdc14a, Vamp2, Csnk2a1, Pcdha10, Pitpnb, Csde1, Rnf139, Sel1l, Bcl11b,
Msx1, Marchf6, Mtpn, Slc5a3, Ubxn7, Gria3, Btf3l4, Serbp1, Sik2, Csnk1g3, Cdc27, Zfx, Sox21, Smarcad1, Irf2bpl, Api5, Fam53c, Fmr1, Atxn7l3, Itgb3, Fut9, Dcx, Max, Plxnc1, Kdm2a,
Tceal8, Map3k12, Ppp4r2, Sv2a, Tsc22d2, Ptprc, Rtf1, Ndrg3, Atf2, Epha4, Zfp706, Ptpn9, Ypel2, Ppm1d, Rai1, Rmnd5a, Phaf1, Dtna, Adamts19, Dpysl5, Pias1, Cntn3, Rnf214, Krit1, Zbtb14,
Lcorl, Cnot1, Adgrl3, Fbn1, Etf1, Dusp6, Top1, Ap1s2, Dlc1, H3f3b, Pcdhac2, Cldn19, Unc5c, Strbp, Hif1an, Rab1, Vav3, Zfp462, Vsx2, Pde1a, Sgcd, Kitl, Mef2a, Braf, Hic2,
Desi2, Khdrbs1, Aurka, Pea15a, Sema6d, Dcaf12, Dlgap4, Inpp5a, Dnajb9, Slc23a2, Ppfia4, Dpysl2, Slc12a2, Crebzf, Lin28a, Adamts4, Arid1a, Mtf2, Satb2, Syde1, Cask, Fbxo33, Adam23, Unk, Olig2,
Klhl2, Rbm33, Cntn1, Nrp2, Arid1b, Rsbn1, Arid4a, Plekha1, Cbln2, Dennd5b, Klhl9, Hspa13, Larp4, Gad2, Ptbp2, Zmat3, Hoxa5, Bcl6, Scn8a, Ube2d2a

Regulator: mmu-miR-466i-3p
